Organism: Homo sapiens
Source: GTRD 20.06 (part 1 of 2)
Method: at least one ChIP-seq meta-cluster of the factor in the promoter, -1000 to +100 bp from the transcription start site

Bound genes (5432):
TRAF2, BCAS4, EMC10, TTC1, APH1A, TPRA1, SLC9A1, OCIAD1, NFIA, FBXO3, CD27-AS1, CTTN, AP001267.4, AXDND1, RPL36, RLIG1, KBTBD2, CEP128, SYPL1, NSA2, SLC9A2, CIPC, CD79A, H3P1, GLIPR1L2,
PFN1, CDC40, FLOT1, TXNDC17, NUDT18, CD46, CWC22, NTAN1, PXMP4, PITPNM3, ENSG00000236269, ASB7, TUBB, STXBP3, C6orf120, CD99L2, ENSG00000251569, AC133065.1, PSMC1, SLC50A1, SEC22B, GAMT, DEGS2, FUS, SLC35A4,
DVL2, ZCCHC24, SUPT7L, TUBB1, AC008734.2, HSPA8, ENSG00000280893, RHBDL3, ASF1A, AVPI1, ENSG00000245059, C12orf60, JUND, AP005137.2, STAP1, NOP35P1, SRRM1, MAN1A2, CA8, SNRPB, SLC9B2, CLIC4, TCTN2, ID2-AS1, ZCCHC7,
GNGT1, NLK, CYLD, GFM1, TRMT1L, KCNC3, HDGF, CSRNP2, CCDC9, RGS5, MT-CO1, CCL22, IPO9-AS1, PPARA, SACM1L, SLC26A8, REV1, H3P34, USP53, EBAG9, SUDS3, TBC1D31, ITGA7, ENSG00000271040, RAD9B,
SKA2, ENSG00000226435, RNVU1-26, LSP1, CASP9, KAT8, TOP3B, HEXD, WEE2-AS1, AL138831.1, BRIP1, TMUB2, TMEM18-DT, AMDHD2, RAB3D, GRB2, DPP3, LINC00680, GRAMD2B, APBB1, PILRA, LRRD1, RNASEH2C, AMD1, SNHG5,
MACO1, SNORD25, SAXO1, ENSG00000152926, UBAC2-AS1, PCOLCE-AS1, CEP350, VPS72, ACTN1, LINC01353, INSIG1, SEPTIN7P13, RPL17P41, KLHL36, CTBP1-DT, LOC105370532, SUPT6H, BEX4, EXOSC8, RAB33B, MNDA, RGL1, ENSG00000259685, AL020997.2, UFL1,
TOPORS, PRKACA, MFAP1, ENSG00000259753, ENSG00000267001, LRP3, DAZAP1, RWDD3, ZNF641, AP5M1, KAZALD1, SNORD27, AC145285.3, RNU5B-4P, THRAP3, ZNF875, ANKRD36B, BMF, CARM1, FSAF1, MDH1B, SAP130, C10orf88, MKRN3, AP003119.3,
KCNIP3, TVP23C-CDRT4, TIFA, ATXN7L1, ARFGAP1, PM20D2, IDH1-AS1, ENSG00000272741, SLC35F2, GTF2F2, MT-TF, AKAP8L, LOC105369167, TAF6, RBBP9, TONSL, RPS20P28, H2AC8, NET1, MIF4GD-DT, ENSG00000279430, ENSG00000249249, YWHAQ, GSPT2, PHC2,
MCOLN1, ATP5MF-PTCD1, ENSG00000260923, BLOC1S1, TMPO, RPL34-DT, VTRNA1-2, AC244453.2, ENSG00000257135, PNP, PLEKHA6, ENY2, MIR153-1, LOC105375878, KDM5C, ENSG00000261067, CDCA7, ZNF789, ICAM4, ETV2, A1BG-AS1, EPM2A-DT, ENSG00000250222, ENSG00000223282, VPS33B-DT,
HNRNPC, DNAI4, FRMD6, PSMB9, SLCO3A1, ENSG00000232063, ITPR1-DT, RACGAP1, ENSG00000271380, TRGV3, ATF6, EME2, ARL5B, ADGRA2, ENSG00000281311, CACYBP, PPP1R8, CHAMP1, TBC1D10A, ENSG00000238018, RSBN1, AC135782.3, ZNHIT1, ATG4B, ERLIN1,
ENSG00000186854, CD151, AC132872.1, C11orf24, ZNRD2, CPAMD8, PREX1, ERLIN2, XPO1, SREK1IP1, DYNLL1, ENSG00000188002, TPH2, KRIT1, AC108693.2, DNMT3B, KMT5B, NKILA, STYXL1, ALS2, SRCAP, P2RY12, ILF3-DT, LGALS8, TRIB1,
RAD51C, ZNF518A, CPNE3, FOXK2, NFKBIZ, PDS5B, ALKBH3, G6PC3, TSSC4, MALAT1, WT1, PSMB8, CCDC78, ICAM1, CLTA, KRT7, ENSG00000276784, SLC9B1, PARL, MAPKAPK5-AS1, ARHGEF10, SWT1, ITGB8, RPL41, TCF4,
MAPK9, PHF23, PPP1R12A, RTN4R, ADAM28, CCDC124, ALG9, ZNF530, ENSG00000273189, CLN6, PRPF38A, VCF2, FAF2, YJU2, C5orf34, ENSG00000167774, TPR, GDF15, ELF1, THOP1, ARMH3, RNU1-78P, ENSG00000259755, RASIP1, SLC40A1,
DESI1, POT1, MDM4, MAPK8IP3, ENSG00000142539, ENSG00000262728, FLAD1, MIR4437, SPECC1-DT, ENSG00000245910, ZC3H7A, ADSL, TRIM28, UNC50, ZNF511, H2BC1, RNF44, RPS6KB2, AGGF1, GZF1, DDX19A, CCT4, PIGP, MCTS1, GYPB,
LOC101928008, SELENOO, RBPJL, TMEM128, CCND2, UNC45A, AP3S2, KLF7, IKZF1, METTL25B, SLBP, CEACAM21, FCGRT, MCFD2, SH2D3C, SLC4A1AP, OGFOD2, CITED2, VDAC1, KCTD20, TK1, ENSG00000198948, SLC52A2, MAT2A, AL031665.2,
CA13, GOLGA2, H2AC21, COLGALT1, MNAT1, MRPL21, MYLIP, MELTF-AS1, DPH5-DT, PGM2L1, LINC00869, Y_RNA, CFAP410, PPP1R37, NEDD8, TBX1, SIX5, VCL, LFNG, ENSG00000216621, BRK1, ENSG00000184414, RPL32, PPP1R10, HGFAC,
GPR17, KCNIP2-AS1, Z93930.2, SRPK2, LARS1, PIAS3, PEX7, KLHL20, MKKS, DUSP10, ENDOG, UBTF, SIX2, AC119427.1, LRRC40, NUDT16, ENSG00000141979, ENSG00000259003, GLUD1P2, H2AC14, NDUFS4, ESYT1, TSPOAP1, TEPSIN, CFAP74,
H2AC25, SPTA1, TBL1XR1, MARK4, MIR625, RANBP2, CWC25, LOC101929566, RPS18, LRAT, AAAS, FLYWCH1, TRERF1, RNU6-1013P, MFF, LINC00200, SPTY2D1, Z94721.1, EPB41L4B, SRSF11, Metazoa_SRP, PEX19, WNT10A, CAMTA2, EARS2,
ENSG00000272721, GARIN5A, CSNK2A2, DDX42, MUC13, TRAF7, ZNF800, TBCB, PIK3CB, MACROD1, ZXDC, COMMD2, ENSG00000169084, ANKLE2, SECISBP2, GINS1, MUC12-AS1, ZCCHC9, TICAM1, ENSG00000251131, BRAF, MAML1, KHDC4, KAT6B, P2RY2,
RBM45, CD36, ENSG00000244619, MAPK3, STK3, ENSG00000204003, VTA1, EXOC2, CBFA2T2, ENSG00000258748, PER3, MIR4435-2HG, SFT2D1, RAC1, AP003068.1, ZNF169, RPL6, LNCMB1, PDE4DIPP6, ENSG00000249406, HSPB1, RIN1, PTP4A1, AC007731.3, CSKMT,
AC007923.1, TMED5, MIR4690, CHCT1, POLDIP3, BFSP1, RPS6, MAN1A1, TMF1, RNVU1-21, LINC01347, PSMG3, TDRKH, RTN4, PARP16, TTC31, TSEN34, OSTM1, RNU6-2, BCL2, ZNF384, SALL4, ENSG00000280129, DLGAP4, SCARNA2,
MEIS1, AC084809.1, MGST3, NPLOC4, LOC100507053, ENSG00000255966, COPB1, PLS1, PPP2R5C, EEF1A1, COG8, CYP2E1, CHRNA6, MILIP, BBC3, SDHAF2, TCF3, JOSD2, DAB1, ECE1, JARID2, NDUFB7, MAP4K3-DT, ILF3, RNVU1-28,
IL10RB, RPS7, PRR13, GORASP1, YPEL5, MIR3181, ATP13A4, ENSG00000269749, LTO1, ENSG00000115239, BHLHE40, TTL, DNAJB6, NFKB1, PIDD1, C12orf57, STX2, ENSG00000280426, AC005229.4, LPIN3, MIR378A, AHSA1, PCIF1, WWP2, LOC124903670,
INTS2, ENSG00000268061, YIF1B, MRPS28, SMARCD2, NCBP2AS2, CCDC47, FYN, H2BC14, FOXJ2, CYP26A1, SLC30A5, GEMIN8, RPS17, FOXN2, ENSG00000238123, ALDH3B2, JDP2, SPG21, ENSG00000255992, BACC1, DISP3, NEIL3, THOC3, IL23R,
APLF, SWI5, TESMIN, CDC73, XPOTP1, NAA35, LOC124900414, VPS36, LINC01029, MICALL1, C19orf38, TMEM222, SLC25A16, RAB5IF, ZNF813, ENSG00000255254, TTLL4, SUN2, RN7SL525P, SCHLAP1, WDR11, SKIDA1, ZFP91, MIR4999, AC104123.1,
TBCCD1, ENSG00000277524, NPHP4, ENSG00000200084, ERLEC1, UBR2, MTHFD2, SFXN5, AC117394.2, RNVU1-15, NAT9, DYNC2I2, MAPKAP1, RSPO2, LDLR, ENSG00000215440, LINC01409, METTL26, NOC4L, LEPR, SNORA50C, LOC105374971, CNOT1, MBLAC1, DDR1,
NFXL1, TRAM2, BTG1, MAP2K2, ZMYM4, MRPL18, ENSG00000220804, CGRRF1, TSC22D4, RPS23, GTF2A1-AS1, CHMP7, SLC39A3, CCDC25, MAPK9-DT, PRDM10-DT, ENSG00000255513, AC012306.2, MIR933, POLR2J, CFL1P1, TRIP10, GRM7, ENSG00000238221, LINC01258,
PIGF, TMTC3, HEYL, IMPDH2, IGF2BP3, WDR70, PVT1, AC073842.1, ENSG00000223768, TRIM65, H2AC15, LAMC1, AL627171.1, SNX5, PPP1R15A, SYCE2, MESD, MIS18A, RN7SL30P, MSRB1, HBG2, FOSL1, ENSG00000254979, PLEKHM1, PEX14,
MYL12B, MYO9A, ZC3HC1, RSRC2, TFAP4, ENSG00000266904, SLC25A32, PRKAR2A, CNGA1, ZNF793, H1-2, FBXL6, AGR2, ENSG00000105793, ENSG00000260519, ENTPD3-AS1, ELOA, PDHB, GLUD1P3, AC017104.3, PNISR, DOT1L, ENSG00000259088, PRPF40B, ATP6V0C,
FAM43A, CDKL1, UBALD2, AC079305.1, MTF1, ATP13A3, ATP8B2, MB, GEMIN5, MIR4727, MITD1, PDE4A, CLDND1, DHRS13, OPA3, EZH2, TMSB10, ACSM1, ZNF843, AP000769.2, CPAP, NDUFAF1, PPP3CA, RNU2-17P, BRPF3,
FLJ38576, INO80C, RABGGTA, FRG1JP, TDRD7, CTSC, PPP1CB, CRLS1, AFG2B, TRMT10C, AC021678.2, TMEM18, IRAK1BP1, MRPS33, CCDC69, FOXJ3, LEKR1, HS6ST1, COA5, ENSG00000213228, ARAP2-AS1, AC009133.4, ORC4, CENPA, ERBIN,
ENSG00000277188, ENSG00000228404, MCRIP2, NUCKS1, RNA5SP528, ATP1A1-AS1, P2RX5, ENSG00000272617, H4C2, EIF4B, KIAA0586, ZNHIT2, HINT3, SNORD59A, LINS1, ENSG00000214826, ENSG00000240216, XTBD1, ENSG00000245904, ARL6IP1, HIST1H3B, ATRN, POLR1HASP, YWHAZ, NAT14,
ANAPC5, MRPL35, PDCD6IP, PRKCSH, FBXO11, NAMPT, ASXL1, FERMT3, NSL1, ENSG00000267280, ATP8A1, FAM117A, RTCB, HYOU1, RGS10, ZNF430, LHFPL4, ENSG00000271741, YTHDF2, OTUD7B, RPS5, ARHGAP11A, RNVU1-22, VASH1, YWHAG,
U8, CCDC77, AC137590.2, MED26, GBA1LP, H3-3B, LRCH4, KLRK1, MIR3180-5, COA8, FCAMR, ZNF84, CEBPA, IKBKG, ARNT, SLC35A3, CD69, ITGB3, GSAP, ENSG00000249085, LINC00886, TMEM167B, ENSG00000269476, ENSG00000277752, ANKRD31,
PIP5K1B, SRI, NUS1, GTF2I, MEAF6, ANKRD36, AC091271.1, ZNF232-AS1, FTSJ3, ENSG00000253549, AC134682.1, MAML3, EIF1AD, EEF1AKMT2, EIF5, LOC124904154, SCAMP2, NHERF1, MAP3K20, LINC01623, SMARCB1, ADAP2, BAG6, MIR3143, B3GALNT2,
TGFBR3, TMA16, DHX32, COX6C, CCDC80, NFAT5, DALRD3, PKIG, DZANK1, ERCC6L2, SASS6, EPG5, SNX17, MIR4757, ECI1, ZNF581, POMT2, DCAKD, CDC14B, DYNLT2, TCF15, AL732314.6, CPOX, CRAMP1, CSNK2B,
RPL35A, LOC105379109, LINC01962, PDIK1L, ATG5, TUBA1B, LYRM4, AC019131.1, EPCIP-AS1, WDR87, ENSG00000223473, ZPR1, AKAP1-DT, TSPAN10, NSUN6, ARRDC2, SPATA2, MAX, DPAGT1, HMGCR, TUBD1, AC025287.2, TENT4A, ENSG00000270269, TMEM138,
FUT8, ZNF780A, H2BC4, RAB3IL1, MRPS31, LOC100130612, STARD4, AC073896.4, SLC31A2, PDXDC1, GNPNAT1, BANK1, ABCA6, ZDHHC17, ENSG00000274430, PARP2, NPHP1, MIR210, FRG1CP, APOOL, HEATR1, LOC115308161, ENSG00000148362, CAPN15, JPT2,
SPCS2, PLIN3, ELP3, RARS2, DNAAF10, ZNF721, ENSG00000260443, BEST3, ATXN1, EDC4, AL137856.1, AURKAIP1, FAM161A, HEY2, KLHDC8B, TTC32, ELOVL5, ENSG00000258728, FASTKD3, DHCR24, ENSG00000269110, KDM2A, SGF29, PSMC2, EPB41L1,
OBI1, JRK, PSMD12, ENSG00000214439, GTF2A2, INTS4, DNAJB4, TSNAXIP1, MALSU1, SCN8A, ZNF75A, RASAL2, CRTC3-AS1, TRMT6, VPS51, GALNT5, DNASE1L1, SATB1, TARS1, REX1BD, RNVU1-2, C14orf93, SMARCC2, RANBP10, SMYD2,
UFSP1, THEM6, GCLM, RUVBL1-AS1, METTL9, NECAP2, ZNF8-DT, VWA1, CCSER2, TJP3, ENSG00000262420, SLC25A19, IARS1, LRWD1, PMPCB, RPN2, CRLF2, NAA80, FRG1HP, UBC, SUGT1-DT, SYT7, HTT, VTRNA2-1, SENP7,
CLEC2D, MT-TA, MESP1, RPS8, MYEOV, RPP40, FAAP20, CEBPB-AS1, NIP7, PKN3, PTK7, NEURL2, H4C12, VPS9D1, SNAP47, ENSG00000258082, NOX4, SYK, POLD3, ENSG00000256966, ASIC4, SPINK4, G3BP2, GALT, AC084291.1,
COG3, HES2, METTL25, SLC35B3, PRKCI, ENSG00000255439, ICA1, SAILR, AC110769.2, TTI2, SNORD118, MLXIP, MEX3C, RN7SL692P, WDR43, DDX59-AS1, PUS1, KCNN3, PSMD9, ZNF174, PDP2, ANKRD12, RNF113A, MBOAT7, TAP2,
SIPA1, STAP2, EEF1D, LINC01485, USP28, ZNF487, ENSG00000251015, DDX1, PLD3, TUT1, TDG, GPR141, SHISA4, ENSG00000259316, CDK4, ENSG00000181222, CCDC59, NR2F6, ANO8, ENSG00000282870, ENSG00000228327, FYTTD1, PNRC1, GABARAP, EIF2AK1,
RPL13P5, KCNB1, ENSG00000273004, SELENOI, ENSG00000256385, GAS5, GNL2, DHX29, TEAD4, ISG20L2, MS4A7, CLTC, BRI3BP, ERI2, DTWD1, ENSG00000217495, SEMA3F, MT-TC, NDUFS2, KRABD2, SGK1, NUDT16-DT, SAMSN1, ASNS, ATP1B2,
CCDC97, WDR90, UBE2D3, ZNF394, USP38-DT, RPS19, H2BC5, UBXN7, DYNC2I1, PIGO, FAM131A, TNK2, ENSG00000225511, AC011495.3, U2SURP-AS1, GBX1, GTPBP6, TCFL5, KIR3DX1, WDR91, ENSG00000260565, RNU5D-1, MROH8, GABPA, DUS3L,
ACAP3, VSTM2L, LONP2, ZNF623, NSMCE2, MCPH1, REC8, PEF1, COMMD9, ENSG00000253269, PLA1A, NUP43, CFL1, H3C11, AKAP2, ICAM2, MRPL22, AIF1, RPN1, RNF11, HSD11B1L, AGAP3, RELT, ACHE, BTG2-DT,
TRMT5, AC254629.1, ENO1, HSPA2, ENSG00000186301, CXCR3, AC068196.1, CCT5, EMC1, H2BC8, TBC1D23, CCNB1IP1, ENSG00000235945, SEC14L5, AC233992.3, LAMTOR5, PSMA7, CLDN12, UBOX5, TAB2, ALG11, ABCA3, GAREM2, CENPE, ENSG00000272994,
MIA2, ENSG00000230284, EIF3H, NCKAP5L, AK6, TANGO6, BNIP1, RNF123, SLC2A5, EEF1G, WDR26, ENGASE, DDX5, ARHGEF9, CENPT, UBE2O, SWAP70, NDUFA10, SCLT1, LINC00494, LITATS1, AP5S1, AC005972.3, NACA4P, ENSG00000263307,
GPCPD1, TRMT13, NDRG1, COL5A1, PSMB6, HIRA, RNF126, CORO2A, SND1, POLD4, MIR378D2HG, ZMAT2, GMEB1, HLA-DRB6, RPS16, CENPL, GOLPH3, HIRIP3, KLHDC8A, MIR210HG, NKIRAS1, ARHGDIA, CALCOCO2, LINC01275, ZBTB21,
ENSG00000264772, ENSG00000217825, RNU6-236P, GNB2, TARBP2, PDP1, VSIG10, RPL21, SMARCD3, PABPC1, VPS50, BRF1, RPS13, AP000786.1, EXOC5, KPNB1-DT, POGZ, ENSG00000258539, CORO7-PAM16, CFAP96, DVL1, ITPR1, OVOS2P, CCT6A, KBTBD4,
LINC01435, SNRNP35, TMEM126A, AC104662.2, HENMT1, CCT3, DHRS12, SRP54, SDHAF3, MEMO1, TARS2, MRPL58, VPS37D, TMEM131, BEND3, PPOX, UACA, KCTD9, GSN, JSRP1, AC125494.1, RNU5B-1, CEBPZ, ENSG00000256377, YAF2,
AKR1C2, LINC02901, PET100, TOP1, POMGNT1, ZNF500, CCNT2, MGAT1, ENSG00000233806, PAX8-AS1, STEAP1, MIR5684, NDUFAF3, ZNF710, CRABP2, VIRMA, GNAI3, PRKCE, KANK1, RHOB, PGK1, SDAD1, AC137630.3, ARHGEF25, RPL15,
AC093503.1, LINC01128, YJU2B, RPA3, RNY3P11, RO60, LINC02506, AP2M1, DHRS2, PSMB4, DCDC1, HNRNPUL1, ELOVL2, TENT5C, FBXL9P, FOXP1, GIHCG, BCAN-AS2, CLUH, EPN2, H2AC16, CCDC116, SNAI1, ALG5, ING4,
ROBO3, NKAIN1, MSH6, PECR, ISG15, SLC25A5, VPS52, USP1, FECH, PTEN, LRRC46, ACTG1, FKBP9, GMFB, PYGO2, DPP9, RN7SL172P, CHCHD1, PLEKHN1, NCOA2, PKMYT1, OVCA2, ENSG00000255073, RNF217, TMEM205,
EGR4, AFG3L2, AC140725.1, CDC123, MIF, ENSG00000234509, ENSG00000231467, ENSG00000226819, VAMP2, TCAF1, KCNH6, RBIS, CWF19L1, SLC39A9, DSP-AS1, FICD, RNU4-1, CCDC12, ZNF689, ADPGK, NRG4, KMT5A, ARHGAP1, APTX, CCL3-AS1,
CXorf58, ABCB9, UNK, TMBIM1, SNHG1, MIR5194, EPS15L1, OSER1, CKMT2-AS1, TSR3, ZNF514, DCAF7, TSPAN31, KCTD3, AC010325.2, SBNO2, PLXNB1, INSIG1-DT, RPL17-C18orf32, STK17B, NEU1, CUX1, UBQLN4, SRSF6, SNHG19,
CROCCP2, PFKM, MRFAP1L2, PNKD, CASKIN2, AC026803.2, FBXO24, TVP23B, ENSG00000229388, ENSG00000280987, LINC02458, PPM1F, GRIK1-AS3, FBXO28, SMARCD1, ENSG00000258457, RPL38, LINC03143, RNVU1-4, USP2, LINC03062, H2AC6, SFSWAP, GBA1, AC135050.5,
TUFT1, CSTF1, NXF1, KLLN, ARRDC3, BCAS2, FAM228B, ZC3H10, CASC11, MRPL30, LOC100505942, EIF4A2, ENSG00000176700, PACS1, MAPK14, NQO2, HSPBP1, HES4, USP49, ARPC1A, VPS33B, TIMM9, ACCS, DGKH, LOC124900339,
MARCHF8, BNIP3L, SEC16A, NBAS, VTCN1, RN7SL181P, C1orf53, LINC00898, STAT6, TRG-AS1, ENSG00000282988, TMED10, GOLGA4, SNHG4, ZDHHC4, PPIL2, TRPM7, TRAPPC3, SRSF3, CDC42SE2, KLKP1, STAG3L4, C4orf33, THUMPD1, CTNNBIP1,
BCL7C, HSPA5, JPX, SUGT1P4-STRA6LP, ARID1A, SEC1P, MLLT1, ZNF767P, MARS2, CCN1, ECSIT, ENSG00000253701, MIR6775, SELPLG, RING1, HNRNPA3, NEMF, TMC4, AKAP8, ZMYND8, RGS2, KIAA2013, CPT1C, PTBP1, RAD18,
MRPL16, ACP1, ATG9A, CHRNB1, HYPK, AC087239.1, CYREN, HIF1A, RAB11A, PSMD1, ABR, LSM14B, DNAJB14, ICMT-DT, PNPLA7, STOML1, RWDD2A, ORC3, PIH1D1, FBXO4, GHRL, RNU5E-6P, TMEM198B, GOLGA7, LARGE2,
KRR1, UBB, BMI1, UCKL1, TNPO1, NEU3, FOXO3, ARL16, MGLL, AC103724.3, ENSG00000272645, MTRES1, ATP6V1H, EZR, SEPSECS, MTURN, CDK6-AS1, ENPP3, RNF6, TAF12, ZER1, CYTH1, LPXN, SZRD1, PSMF1,
MT-RNR1, SLC35A2, KIF9, IRF7, SORBS1, CEACAM7, RPL34, CCDC18, ZNF12, SYN1, HSPA5-DT, WDPCP, EIF4A1, DENND4A, XRCC6, ZBED8L, ENSG00000244036, ENSG00000280277, DOLPP1, SLC22A31, SAMMSON, B4GALT2, CALR3, SNF8, PANK3,
CTRB1, UBE2Q2P6, RAD52, ENSG00000283143, GDF11, RNF43, AC004771.4, ZNF77, BABAM2, ENSG00000215154, SDE2, HPCA, DHDDS, ENSG00000267484, USP2-AS1, TXNL4A, TANC1, KANSL2, TNPO2, ENSG00000260404, LZIC, C8orf76, ENSG00000231471, NFKBIA, SOX12,
ENSG00000279378, GALK2, AC114803.1, TRAK2, MORC1, ZNF609, CINP, CSNK1G1, RGL2, MKLN1, ENSG00000223799, GCSH, AC022146.2, ZFP36L1, COX5B, PSTK, DNAH14, CADPS, H2AC17, SYT3, SIGMAR1, ZNF22-AS1, TTC19, STIP1, CTSA,
UPF2, TNPO3, KIF22, CUL5, CD68, CMTR2, SYCP2, ENSG00000228903, TXLNA, ATPSCKMT, ENSG00000214900, ATPAF2, ENSG00000214347, SATB2, TEFM, MIR1208, ENSG00000277142, SMAD5, TUBB2A, ENSG00000234174, TAF9, NR4A1, AAMP, KRT18, KCTD14,
H3-3A, MFF-DT, ZNF599, LINC01145, ZDHHC12, TERF1, HK1, ASNSD1, CNIH3, GMDS-DT, POLR1H, CRNKL1, NCAPG2, GPR132, RGPD2, TMEM208, CFDP1, ENSG00000253133, JMJD4, SNHG12, YPEL1, AMN1, HTD2, OS9, DAZAP2,
UTP11, TMCC3, DHPS, NAA25, BMS1P1, FRA10AC1, PI4KA, ENSG00000273257, POLD1, RRBP1, AC123595.2, NFE2L2, ZMIZ2, FGFRL1, GALNT10, EIF2B2, GIPC2, EXD3, VIPAS39, CHMP6, ABHD5, SAT1-DT, UEVLD, ZNF510, MT-TN,
DNAJC14, ENSG00000237352, LSM6, ENSG00000141858, ENSG00000279140, GUK1, ENSG00000255508, SDHAP1, GPC2, ATP1B3, LRP12, ENTPD1-AS1, LRRC57, THAP4, ELK4, SCARNA16, TAF11, NFKBID, CLECL1P, GTF2H4, MXI1, MT-TI, CDK17, BET1, CNEP1R1,
ZNF189, ACVR1B, SETMAR, TTYH3, NELFA, BUD31, PRKRIP1, ZNF786, PSMD4, TDRKH-AS1, COPS6, TAS1R1, AC020765.2, IRF2BPL, NBPF12, MRPL10, MRPS2, MCRS1, ENSG00000258957, PSMC3, NMNAT1, PCSK4, LOC124903031, DTNA, TMED4,
MIR191, IL2RB, RAC3, GPNMB, DLX2, PIM1, IER3IP1, GTF2F1, ATAD2B, KITLG, DRAM1, TMEM94, AP006621.1, COX8A, LOC124900275, SLC67A1, SLC8A2, ENSG00000244560, DTNB, ZBTB4, TIPARP, CCDC71L, CASTOR3P, ENSG00000240875, RC3H2,
ACAP2, NOD1, ATAD3B, RRP15, ENSG00000206120, KCTD5, TYW3, PIM3, TASL, NFKBIB, ENSG00000223804, CARS1, AZGP1P1, FBXO27, MEN1, TRIM7, NUP107, DNMBP, ENSG00000214264, BAZ2B, CHLSN, KLF4, ZDHHC14, PAK1, VDAC2,
RWDD1, AC009812.1, RPL17P2, DYNLT2B, ZNF598, MYH9, CLU, ENSG00000253603, PHF19, ENSG00000283023, KCNT1, LRRC8B, TAPBPL, CACNB3, GMPR2, ENSG00000271853, USP42, ADGRF3, VHL, DNAJC24, USP35, LOC100288637, ARL5A, AC034102.3, PTRH2,
ADGRE2, CASC2, ENSG00000267228, ENSG00000254779, SERP1, NDUFA12, AC002456.1, SIRT2, LOC100652758, ZC3H4, CTCF, LUC7L, HSD11B2, POLR1C, SAP18, HNRNPAB, SLC31A1, AP001412.1, ZFYVE9, DMC1, RPL3, MIB2, CXXC4, REXO4, NCAPD3,
ENSG00000259132, CLPP, DYRK4, RAB11FIP2, KLHDC9, C9orf72, EXD1, H3C9P, CDK5, HMG20A, UBIAD1, ENSG00000229048, ZNF343, CFAP52, GOLGA3, ENSG00000283577, CFAP65, IL4I1, PDSS1, MRPL11, TRAPPC10, PDE11A, GART, CEBPA-DT, VIM,
SLC4A4, ILRUN-AS1, EHMT1, ZDHHC8, ZNF316, CCDC107, CHD8, LRRC28, ZSWIM6, MIR3188, SELENOH, ASB6, NUP153, ENSG00000280046, UQCC1, AC103702.1, POLR2C, NEAT1, NPM1, GTPBP2, FAM47E, PPIA, ODAD3, IGLV1-51, CYP1B1-AS1,
DOCK10, TM9SF4, ENSG00000258311, MIR5091, SPECC1, LRIG1, ANGEL2, H2BC15, MUC20, ENSG00000249334, SRGAP2, DXO, TERF2, TAFA2, DDX51, RNU4ATAC, RPL17, SNAPC2, FOXO1B, PKM, NMT2, SMG6, ZNHIT3, LOC124904039, LINC02615,
CPS1, CARF, IKZF4, VPS13B, CALM2, RPP14, GPN3, HINFP, ENSG00000231856, OAT, PFKFB3, MRI1, SH2B2, H4C4, STX18-AS1, TIMM50, EIF4G2, LARP7, TBC1D19, ZBP1, ENSG00000273674, ANO10, RPL31P29, STK4-DT, TSN,
ENSG00000278773, UBE2S, CHMP4B, ENSG00000246250, MED23, ACO2, EP400, KLK2, RCBTB2, KRAS, SRP68, INTS12, STIM2, RMRP, RPS6KB1, HPS4, LOC127814295, DCP1B, SMIM30, HIP1R, PARN, PRDM15, AP2S1, ZNF524, NAA15,
TATDN2, GSTCD, STX18, THAP6, FOXD3-AS1, PPM1H, ENSG00000258665, STK10, FAM184A, COPZ1, SPOCK1, FANK1, DAPK3, TENT5C-DT, FOXP2, TM7SF2, ELF2, IQSEC1, FABP5P3, NRIP3, LARS2, LOC124904634, NUTM2B-AS1, NKAPP1, BRPF1,
AC074029.3, PRKAG2, STAT5A, ALG14, ELOVL2-AS1, SGO2, LAD1, UBE4A, AC073263.2, NBN, SIRT7, C9orf43, NDUFA3, MTERF3, ATP1A1, ENSG00000282024, PRRT2, DCUN1D3, CHP1, GOLT1A, GPR3, CDC42BPA, ICE2, CLASRP, TMSB4X,
SMIM24, KIAA0232, AC098934.4, AC114956.3, AK2, LARP4B, ANKZF1, DDX46, WDR74, ENSG00000267751, LOC100506235, RNU6-9, SS18L1, ABHD16A, KLHL12, AC126696.1, PSMC5, ZMIZ1, TRIB3, ATF7IP, IL1R1, RINT1, COX16, ENSG00000255136, CAPS2,
EYA3, OTUD5, FOXN3, ING1, ATP11B, PPFIBP2, KDM4B, LINC02981, TIMM22, CTTNBP2, USP38, LOC100507250, TIPIN, ZSCAN21, INPPL1, DCP1A, TREX2, TNF, JPT1, TMEM120B, TOMM6, ENSG00000213888, SNX30, ADGRG1, FKBP15,
SRD5A3-AS1, AC134772.1, TMEM248, BTBD9, COQ3, SLC39A4, COQ4, ENSG00000196605, PPDPF, MICOS13, AC010336.1, ETS1, GRK6, TMEM116, EMD, ATP7B, FBXO30, PCLO, BTBD2, MED4, SBK1, ZBED5-AS1, DLD, ENSG00000231170, ANKRD52,
MOB3A, EPDR1, CCDC6, KEAP1, NFE2L1, PRELID3A, MIR3190, LUC7L3, REPIN1, ZBED6, AC114489.1, FBXO22, PHF5A, MKNK2, MPHOSPH9, AARS1, EIF6, ENSG00000279590, SUGCT, ARFGAP2, TOR1A, AF230666.1, KCTD7, ATP5MC3, MRPL44,
LOC729732, AKAP1, GEMIN7, TYW2, ARHGEF2, HES6, PDGFB, EXOC7, TNFRSF14, CUL4A, ARHGAP26, PPP4R3B, RNU5F-1, SREBF2, DOHH, MARS1, AC023509.3, SUPT5H, RSRC1, SLC12A9, RAB6A, MNT, ZNF605, SLC22A15, ENSG00000272438,
ENSG00000276087, SLC33A1, TMEM230, TLN2, ZNF770, ZNF3, FAM66B, COX11, STX5, RN7SL38P, RNGTT, TAF8, PSMD14, SLC29A2, TSACC, AC024361.3, SACK1A, PSMG3-AS1, TOR1AIP2, ADAM9, AL020996.1, BPTF, FLT3LG, TBPL1, CUEDC2,
MISP3, QPRT, SSBP3, PLXNC1, Vault-3, RNVU1-3, AC011450.1, SUPT4H1, MCM8, DIDO1, HAPSTR1, AP001160.3, LOC124900370, MRPL40, ALDH1A2, PRXL2B, RPSAP31, CALN1, CCDC85C, FAM78B, NAPEPLD, COPS2, ENSG00000264066, ENSG00000237643, H1-3,
SYP, XAB2, DDX19A-DT, MRPL50, DRAP1, LINC01972, NOX5, ENSG00000226212, SLC7A11, RASL11A, RPS20, CFAP69P1, ANKRD36C, ENSG00000224043, DPH6-DT, CMBL, PNRC2, PEX3, CRAT, AC078846.1, FCRLB, TMEM259, LOC100996437, ITGA5, ENSG00000281938,
CENPK, MEIS2, CHCHD6, RPS26, RSAD1, PKD1, IER5, ELOB, ENSG00000254286, RNVU1-32, RPL22, AC006449.6, LINC01531, AKAP17A, CDKN2AIP, AC005614.1, TYW1B, PLCG1-AS1, ENSG00000205534, COPS7A, PPP2R5D, RARG, ENSG00000278952, GABPB2, GPSM2,
CNR2, FASTKD5, ENSG00000159216, PRMT9, DBNDD1, ENSG00000251161, SEC24B-AS1, EIF5A, RBPJ, RPL7, PLEKHA3, MCM9, HLA-DRB5, HARS2, MPP3, KRT8, FBXO21, C8orf33, MTRFR, RALGPS1, RPL12, IDUA, RUSF1, FBXO48, SUGP1,
MYO18A, NT5C, RNF19B, SLC25A6, ENSG00000224086, GARNL3, B4GAT1, ZNF626, SAMM50, C12orf76, ENSG00000269968, SNRPE, CCDC142, CLBA1, DPY30, ARRDC3-AS1, BCL2A1, POLR2G, TIMM44, NSUN4, TP53BP2, IFITM2, AAR2, CDKN2C, AC135178.4,
EFNA3, THOC2, EGR1, INO80B-WBP1, TINF2, SGK3, FBXW9, USP34, ESR1, LOC105370777, THAP9-AS1, ASXL2, BCL2L11, NR2C2, DCTN1, LOC124906209, HECTD4, H3C13, DARS2, FNBP1, CTDSPL2, POFUT1, TMEM63B, AC008750.5, RASD1,
ZNF101, DESI2, SNX6, OMA1, OBSCN-AS1, KBTBD7, TRIM23, NUP205, AL691403.2, LGALS1, TMX2-CTNND1, AL353708.1, SMUG1, SNORD104, ARVCF, MAF1, RABL6, BLOC1S2, WHR1, H3C10, ENSG00000176912, ZMYM6, CALM3, ENSG00000279587, ZNF821,
CCP110, YIPF3, ENSG00000251079, CRYZ, OGFR, NYAP1, SEC14L1, MED19, GFER, MORF4L1, SRRD, MTRR, ZNF84-DT, AC073957.1, STAG3L5P, LINC01399, RPL26L1-AS1, ENSG00000255145, HSD17B10, MAP3K12, FSD2, NAALADL2, LDAH, GATM, VMP1,
ST20-MTHFS, ENSG00000229097, PRECSIT, PLAGL2, ENSG00000259692, FBXO31, TMEM41A, FN3K, MOB3C, DLL4, ENSG00000228265, B4GALT3, ENSG00000205464, RPL27A, MSTO1, AC006483.2, H4C16, PRDM4, ZNF232, ENSG00000260735, PPP3CB-AS1, KPNA1, BUD13-DT, RARA, CDK5RAP2,
TSPAN17, ALDOA, A1BG, TUBB4B, DSTYK, DPY19L1, EEF1B2, AC084864.1, SDAD1P1, ENSG00000236153, AL137060.3, TFRC, GID4, NBPF15, LINC02096, ARID2, ZDHHC7, TYW5, ACACA, LINC00958, DAP-DT, MST1, FGF18, FTL, EIF4H,
LBH, IST1, SOD2, MTFMT, CSTPP1, NCOA3, LACTB, GPBP1, HYAL2, ZBED4, CSTF3, MRPS35, ENSG00000272752, ERV3-1, CYTH2, AKAP9, RNU6-1276P, CHFR, HYAL3, DPH6, RNFT1, KRT18P59, RPL23AP21, SPDYC, FANCI,
LOC105376060, RPS25P7, GPR18, PATZ1, FAUP4, LOC105375523, LIG4, CCDC159, ENSG00000259338, ENSG00000267598, C7orf25, LINC00973, ZNF793-AS1, MDH1, VDR, E2F8, ENSG00000223605, CAPG, CCT6P1, HLA-DPA1, DIXDC1, VAC14, LAMTOR2, GFM2, SLC39A11,
NOP2, HECA, NRCAM, C3orf62, DNAL1, CUL1, MRPL49, ADAT1, MT-TP, NCEH1, N4BP3, LIN54, ATAD2, STAT3, VAMP1, MKRN2, WDR89, ENSG00000231304, SFT2D2, GFI1B, DEPP1, MRPL39, ATR, GTF3C3, TMEM181,
SLC1A4, PMF1, C3orf85, HLA-E, ZNF419, PCBD2, SNORD54, NUP133, VNN2, AC245052.1, ZCCHC2, ENSG00000278077, KAT2B, MYCBP2, H2BC21, DLG4, RYR1, ENSG00000260342, ENSG00000235088, SART3, MRTO4, PUS7, SULF2, PEX11G, FHIP1B,
EPIC1, LOC124904631, RPL29, PRKN, ENSG00000270316, NMT1, AC245014.1, TPGS2, GPS2, CLIC5, AC243585.2, SEMA3B, AC090340.1, EIF2B1, NAT10, CHRM1-AS1, CDKN2D, NUFIP1, LOC124902453, AC245014.3, ACBD3, TLE3, ATP6V1G2, CWC27, RPL7AP60,
DENND3, TCP11L2, SLC30A6, LOC105372430, ACSL3, ATP6V1C1, SGPL1, MYB, H3P42, INTS1, TFAP2A, ENSG00000228801, GOSR1, SELENBP1, AL031123.2, RAD51AP1, MZT2B, LTV1, CHD2, ZNF318, DENND6A, TRIM52, SLC35H1, SMPD4P1, MTFR1L,
CALR, CCDC106, GAPDHS, VARS2, RNF145, OST4, CTDNEP1, ENSG00000258186, FAM185A, INTS14, H2AC13, DNM1L, ENSG00000235354, AL691432.2, ENSG00000224311, SNAPC4, GNAS, ZFAND2B, RNVU1-31, AC005332.4, DHX8, SPTSSB, PARD6B, ZNF354B, NCOA7,
FBXL13, PAXBP1, LGI4, MIF4GD, ENSG00000258569, BCDIN3D-AS1, TOGARAM1, PXMP2, ATXN7L3B, PSMA5, MRPL24, GAPDH, ENSG00000203761, BTBD1, POFUT4, RUSC1, CUL9, DRC9, ZC2HC1A, SLC9D1, ENSG00000276116, STARD9, CD302, CENPS, RP9P,
HMGA1, WDR11-DT, GVQW3, GORASP2, CLCN7, LRP5L, AC012313.9, RPL30P12, FAM86KP, ABHD13, CHTOP, TFEB, FITM2, NFE4, SMG1P3, ENSG00000253477, BICD1, ALG3, HOOK2, RN7SL784P, SLC1A5, GANC, AJUBA, TMEM219, AF213884.3,
ZNF844, NDUFC2, PNPLA3, CYP4V2, CDK5RAP1, LIAS, ENSG00000260493, TJP1, NFKB2, COIL, LEPROT, C11orf68, MTHFD1L, GLI2, RPS4X, COMTD1, ABCC5, EHD1, SCYL2P1, MIR4530, ATAD1, FTSJ1, ENSG00000276805, ARHGAP25, ITSN2,
AL009181.1, CLCN3, ENSG00000230258, KCNK5, LRRC27, CDC42, APOO, DDX59, USPL1, ARPP19, PCOLCE, ENSG00000263293, NSD2, FAM168A, KCTD10, TOR1B, CBR3-AS1, USP30, TBC1D22A, VKORC1, AC126175.2, DUSP22, SEC13, ENSG00000280440, GP6,
LINC03034, PLXNB3, CHD1L, DNAJC16, ENSG00000237980, HOXA5, RAB11B, LCN6, CAMK2N1, CYTIP, SNORA78, SUGT1, TMEM250, AC008438.2, ZFYVE1, ZNF629, IER5L, BBS5, SIX4, SLC18B1, AL392046.1, RNA5SP146, PHF12, HSPA2-AS1, CDT1

Factor: MTA3 (metastasis associated 1 family member 3)
